Organism: Mus musculus
Source: TransmiR v3, ChIP-seq

Level 1: binding at a predicted promoter (18):
- mmu-mir-330
- mmu-mir-7025
- mmu-mir-7046
- mmu-mir-7118
- mmu-mir-101c
- mmu-mir-135b
- mmu-mir-692-3
- mmu-mir-28a
- mmu-mir-8115
- mmu-mir-3471-1
- mmu-mir-7035
- mmu-mir-6236
- mmu-mir-7673
- mmu-mir-6927
- mmu-mir-7005
- mmu-mir-326
- mmu-mir-8116
- mmu-mir-7687

Level 2: binding at a promoter supported by high-throughput data (6):
- mmu-mir-686
- mmu-mir-425
- mmu-mir-7069
- mmu-mir-2139
- mmu-mir-7024
- mmu-mir-191

Transcription factor: Cbfa2t2 (CBFA2/RUNX1 translocation partner 2)
